microRNA set: Rian
Species: Mus musculus
Database: miEAA, NPInter mature

microRNAs (2):
- mmu-miR-31-3p
- mmu-miR-6240
